Organism: Homo sapiens
Source: ChIP-Atlas target genes
Method: ChIP-seq peaks within 1 kb of the transcription start site, averaged over public experiments; at most 1,000 genes are listed

Genes ranked by mean peak score (393):
RGPD2, RGPD1, MTRNR2L8, MTRNR2L2, HLA-DRA, HLA-DPA1, HLA-DRB1, HLA-DMA, CD74, HLA-DMB, RFX5, C1orf174, METTL3, CXXC1, SOX12, TPGS1, CCDC124, LEMD2, HLA-DOA, RAB4B, SLX4IP, HLA-DQA1, ARAP1, HAUS5, KDM4A,
USP31, PSMB8, SLMAP, MTRNR2L9, CCDC174, HLA-E, B2M, TPP1, MXI1, TAP1, PSMB9, PSMD3, HLA-DRB5, COX14, PTBP1, PNRC2, TOP2B, YWHAQ, XPO6, HLA-C, HLA-B, LOC100421372, HSPA14, CDNF, PRPSAP1,
APOC1, NASP, ZNF484, TRIM26, CDK5RAP2, MYBPC2, THAP4, ATG4B, TBC1D17, AKT1S1, PRKCSH, ODAD3, SH3BP5L, SZRD1, HLA-F, STRIP1, MORF4L1, UQCRH, LRRC41, CKS2, GATAD2A, MR1, PDXP, TUBA1A, VCP,
HLA-A, FEM1A, TTC9C, HNRNPUL2, NELFA, NR3C1, TM9SF4, ZNF672, XRCC1, PINLYP, MXD1, SULT2B1, CARD8, PPP2R5D, NOP53, FBXL19, DYRK1B, PRDM10, TSPYL4, DSE, BTN3A1, RAP2A, CDKN2D, PCIF1, HACD2,
ZNF429, PPCDC, SCYL3, IP6K2, BROX, AIDA, PARVG, SHLD1, PCF11, BTN2A2, BTBD6, BRF1, ZBED5, BRD2, TAOK2, SESN3, DYNC2I2, TOMM40L, PIK3R3, LTBP4, TNFAIP8, ZFAND4, OLFML2A, FARSA, CCNG2,
NUMA1, LRTOMT, TXNDC15, GART, NR1H3, ACP2, HLA-DOB, BTN3A2, BTN3A3, PDCD4, ZNF615, HLA-DPB1, CKAP2, RAB7A, HLA-DQB1, CRADD, TTC8, PSMB5, UBB, CLK1, BTN2A1, TOR1A, DDIT4, ZNF524, FIZ1,
GTF2IRD2, DPAGT1, NXPH4, MXD4, MED25, CPEB4, PJA2, EPS15, MARK3, NUP42, YWHAE, IFT57, GTF2IRD2B, TSPYL1, PTPA, CRAT, AMD1, PRR14, KAT7, TRAPPC6A, BLOC1S3, NPAS4, ELOB, CEP120, KNL1,
ESCO1, UFD1, CDC45, SENP2, SFSWAP, PNRC1, DDB2, APTX, MLH1, EPM2AIP1, ZNF688, ZC3H6, SFPQ, CNNM2, RPL13A, AKAP13, VPS35L, CFAP251, SNRPA, ACTMAP, EVI5L, CPLANE2, EIF4G2, CEP350, TCP11L1,
EPC1, PREPL, CAMKMT, SNX5, MGME1, DENND4A, DEDD, ATP13A1, ZNF614, ZNF143, PRKCZ, ECH1, TRA2B, ZNF585A, NIBAN2, SRSF3, PCBP1, KNTC1, USF1, TOB1, SLC17A5, DIP2A, SLC39A7, RXRB, RAB6A,
DOLPP1, ARRDC3, SLC2A12, ZNF574, ZC3HC1, NDUFS2, CTU1, CCDC167, YY1, DAXX, EXOSC2, ZFC3H1, THAP2, PSMC5, MAP1LC3B, FTSJ3, FBXO31, CNOT1, ZNF791, ZNF490, HNRNPUL1, ACTR1B, RACK1, HEXIM2, SRCAP,
SPHK2, LOC730183, MRPL52, FUZ, DARS2, CENPL, RLF, VPS50, HEPACAM2, GHITM, ZNF613, UFC1, RPS27, RNF187, MRPS15, UBA52, TMED10, KNSTRN, UBE2G1, CRELD2, ALG12, FBXO38, EIF2D, MIR3667HG, TYW2,
UBE3B, ZNF764, SDF4, B3GALT6, HIPK1, GPR137, RBM23, OXSR1, MPDU1, LYRM4, LOC100996842, FARS2, LSP1, ZNF649, CUEDC2, STRN4, FKRP, ATE1, ZNF124, GATB, UBN2, HNRNPA2B1, MTMR12, USE1, TMEM131,
NDUFB5, MRPL47, IPPK, IMP4, CIC, VMA22, SLC39A9, ERH, ASB1, PRRC2A, NGDN, DMTF1, REXO1, TMEM91, KHDC4, DDX39B, B9D2, CIRBP, GTF3C6, TMEM231, CSNK2A1, NICN1, CCDC34, TIMM22, SEPTIN7,
MTHFD2, DDX17, MRPS35, RRM1, AP3D1, IPO8, ATP5MF-PTCD1, ATP5MF, PNISR, RAB40B, UBIAD1, SMIM30, CRK, PPP1R21, PM20D2, CLN3, RPS6KA5, DGLUCY, TSSK6, SIRT2, NFKBIB, NDUFA13, ZNF747, ZNF70, QTRT1,
DDX5, KIF5B, ZBTB11, FAM111A, ATF7IP, C12orf57, TXNL4B, KIF15, KIAA1143, GOLPH3L, DHX38, RPS11, ZNF585B, GOLGB1, ST3GAL3, HMGB1, GLI1, VPS52, RPS18, NKIRAS2, DNAJC7, TBL3, RNF220, SASS6, RPL12,
LRSAM1, LARS2, TMEM101, RACGAP1, NDUFS7, ADNP, TANK, RCL1, PRUNE1, MINDY1, WDR18, C7orf25, GBF1, CSDE1, IL4, MMP9, IL10, S100A4

Factor: CIITA (class II major histocompatibility complex transactivator)
